Organism: Homo sapiens
Source: Human Reference Atlas ASCT+B tables
Organ: urethra male
References: DOI: 10.1002/path.5751

Gene markers (3):
KRT5 MEG3 S100A2

Cell type: basal epithelia of prostatic urethra, urethra male
Located in: prostatic urethra
